Endothelial cells, Pancreas
Mus musculus, singleCellBase

Papers: Long-Term Correction of Diabetes in Mouse by In Vivo Reprogramming of Pancreatic Ducts | Lineage dynamics of murine pancreatic development at single-cell resolution | Single-cell transcriptomics of 20 Mouse organs creates a Tabula Muris | Single-Cell RNA Sequencing Reveals Stromal Evolution into LRRC15+ Myofibroblasts as a Determinant of Patient Response to Cancer Immunotherapy | Single-cell RNA sequencing of murine islets shows high cellular complexity at all stages of autoimmune diabetes
Tissue: Pancreas

Markers, PMID 29550076 (1):
Pecam1

Markers, PMID 30254276 (1):
Pecam1

Markers, PMID 30283141 (3):
Cdh5, Kdr, Pecam1

Markers, PMID 31699795 (2):
Esam Pecam1

Markers, PMID 32251514 (2):
Kdr, Pecam1

Markers, PMID 32882403 (3):
- Cdh5 (cadherin 5)
- Pecam1 (platelet/endothelial cell adhesion molecule 1)
- Lgfbp7
